# CDON

Organism: Homo sapiens
Source: miEAA, NPInter mature

microRNAs (20):
- hsa-miR-1264
- hsa-miR-16-2-3p
- hsa-miR-195-3p
- hsa-miR-221-3p
- hsa-miR-222-3p
- hsa-miR-223-3p
- hsa-miR-3148
- hsa-miR-330-3p
- hsa-miR-338-3p
- hsa-miR-377-3p
- hsa-miR-4311
- hsa-miR-433-3p
- hsa-miR-495-3p
- hsa-miR-515-3p
- hsa-miR-520d-3p
- hsa-miR-524-3p
- hsa-miR-545-3p
- hsa-miR-548d-3p
- hsa-miR-582-3p
- hsa-miR-625-3p
